microRNA set: phosphodiesterase decapping endonuclease activity
Species: Homo sapiens
Database: miEAA, miRPathDB GO Molecular function mature

microRNAs (1):
- hsa-miR-615-3p
